Disease: severe combined immunodeficiency with sensitivity to ionizing radiation
Species: Mus musculus
Database: Alliance of Genome Resources disease annotations
Description: A severe combined immunodeficiency characterized by being T cell-negative, B cell-negative and natural killer cell-positive with sensitivity to ionizing radiation and that has material basis in mutation in the DCLRE1C gene on chromosome 10p13.
Identifier: DOID:0090012
Synonyms: artemis deficiency; Athabaskan severe combined immunodeficiency; RS-SCID; SCIDA; SCID, Athabascan type; SCID, Athabaskan type
Parent terms: is a autosomal recessive disease; is a severe combined immunodeficiency
Evidence codes: IEA electronic annotation; TAS traceable author statement

Associated genes (1):
- Dclre1c (DNA cross-link repair 1C): implicated via orthology, IEA based on DCLRE1C (Hsa) | implicated, TAS (Dclre1c<tm1Jsek>) PMID:19349461; TAS (Dclre1c<tm2Mcow>) PMID:15699179
